# Separation of Sister Chromatids

Organism: Homo sapiens
Source: Harmonizome dataset Reactome Pathways 2024
Set type: pathway
Association: protein-pathway associations from curated pathways
Measurement: association by literature curation

Genes (177):
TUBAL3, PPP2R1A, ANAPC10, RPS27A, RANBP2, TUBB2A, KIF2A, PLK1, ADRM1, CLASP1, KIF18A, CDCA8, CDC23, STAG2, SGO1, ANAPC16, SEC13, SPDL1, SEH1L, CDC16, PPP2R1B, B9D2, ZW10, NUP107, ESPL1,
PAFAH1B1, CENPC, PSMD3, ITGB3BP, ANAPC15, CENPU, TUBB1, PSMA6, PPP2R5B, MIS12, ANAPC7, TUBA4A, CENPF, PSMD6, NUP160, UBA52, PDS5B, UBE2C, PSMD1, PSMD7, PSMB4, KNTC1, HDAC8, RAD21, CENPN,
PSMD8, MAD2L1, ZWINT, CDC20, PSMD12, PPP2R5A, CENPL, PSMB3, CKAP5, TUBB2B, CENPP, PSMB1, UBE2S, SKA1, AHCTF1, MAD1L1, TUBB4A, KIF2B, DYNC1H1, SGO2, PSMA4, PSMA5, CENPO, TUBA1A, NDC80,
SMC1A, NDE1, XPO1, PPP2CA, CENPA, PPP2R5D, SPC24, TUBB6, BUB1B, NUP43, NUF2, PSMA2, TUBB8, DSN1, SEM1, PSMB7, NUP98, PPP2CB, PTTG1, NUDC, PDS5A, PSMB6, CENPH, AURKB, NSL1,
TUBA8, UBC, DYNC1I1, CENPQ, CLIP1, PSMB2, INCENP, PPP2R5C, CDC27, PPP1CC, TUBB4B, UBE2D1, KNL1, CENPS-CORT, PSMD11, RCC2, UBE2E1, ZWILCH, PSMC4, PSMC1, ANAPC2, PSMA7, PSMC5, TUBA1C, WAPL,
PSMA3, CDC26, PSMC6, BUB3, PSMC3, CLASP2, PSMD14, DYNC1LI1, CENPK, TUBA3C, TUBA4B, KIF2C, PSMB5, TAOK1, NDEL1, SKA2, ERCC6L, PMF1, DYNC1LI2, RANGAP1, BIRC5, TUBB3, ANAPC11, MAPRE1, PSMC2,
DYNC1I2, SPC25, NUP133, STAG1, RPS27, TUBB8B, ANAPC5, CDCA5, PSMD2, CENPE, SMC3, PSMA1, NUP85, PPP2R5E, CENPM, CENPI, TUBA1B, ANAPC1, CENPT, BUB1, DYNLL2, PSMD13, ANAPC4, NUP37, TUBA3E,
DYNLL1, UBB

Link: https://reactome.org/PathwayBrowser/#/R-HSA-2467813
